# AVA(WBbt:0005842)

Organism: Caenorhabditis elegans
Source: WormEnrichr library Anatomic Associations WormBase 2018
Set type: genes associated with an anatomical structure

Genes (53):
acr-15, cni-1, unc-116, acc-1, gpa-14, msi-1, acr-18, glr-1, unc-29, tax-6, unc-17, pef-1, unc-9, unc-3, csk-1, kel-8, acr-16, unc-42, cam-1, vem-1, nmr-1, ast-1, unc-8, ace-2, unc-7,
lag-2, nhr-67, unc-36, magi-1, cank-26, dbl-1, src-1, fax-1, lgc-58, grk-2, unc-103, pnc-1, rig-6, flp-1, inx-7, wrk-1, add-1, grld-1, glr-2, flp-22, pept-3, lin-11, cho-1, rig-3, npr-4,
flp-18, unc-6, rig-1
